GO term: dentate gyrus mossy fiber
Species: Sus scrofa
Database: Gene Ontology annotations
Description: Hippocampal mossy fiber produced by dentate gyrus granule cells.
Identifier: GO:0044302
Synonyms: dentate gyrus mossy fibre
Parent terms: is a hippocampal mossy fiber
Aspect: cellular component
Evidence codes: IEA electronic annotation

Genes annotated directly (1):
- MAPK8IP1 (mitogen-activated protein kinase 8 interacting protein 1): located in, IEA
